Organism: Homo sapiens
Source: Rat Genome Database disease ontology annotations
Evidence codes: EXP inferred from experiment; IAGP association of genotype and phenotype; ISS sequence or structural similarity

Genes annotated directly (1):
- ARHGEF9 (Cdc42 guanine nucleotide exchange factor 9): EXP from CTD; IAGP from ClinVar; IAGP from OMIM; 11 more

Disease: developmental and epileptic encephalopathy 8
A developmental and epileptic encephalopathy characterized by seizures with onset before 2 years of age, severe developmental delay, and in some patients hyperekplexia that has material basis in X-linked recessive inheritance of a mutation in the ARHGEF9 gene on chromosome Xq22.1.
Identifier: DOID:0080215
Synonyms: ARHGEF9-RELATED CONDITION; DEE8; early infantile epileptic encephalopathy 8; EIEE8; hyperekplexia and epilepsy
Parent terms: is a early infantile epileptic encephalopathy; is a hyperekplexia; is a X-linked recessive disease; is a developmental and epileptic encephalopathy
